Organism: Homo sapiens
Source: MSigDB 2026.2.Hs, Human Phenotype Ontology

Members (68):
- ABAT (4-aminobutyrate aminotransferase)
- AKT3 (AKT serine/threonine kinase 3)
- ALDH7A1 (aldehyde dehydrogenase 7 family member A1)
- ALG11 (ALG11 alpha-1,2-mannosyltransferase)
- ALG14 (ALG14 UDP-N-acetylglucosaminyltransferase subunit)
- AMT (aminomethyltransferase)
- ARX (aristaless related homeobox)
- ASNS (asparagine synthetase (glutamine-hydrolyzing))
- ATP1A2 (ATPase Na+/K+ transporting subunit alpha 2)
- ATP6V0A1 (ATPase H+ transporting V0 subunit a1)
- BRAT1 (BRCA1 associated ATM activator 1)
- C1QBP (complement C1q binding protein)
- CACNA1E (calcium voltage-gated channel subunit alpha1 E)
- CAMSAP1 (calmodulin regulated spectrin associated protein 1)
- CASK (calcium/calmodulin dependent serine protein kinase)
- CDK5 (cyclin dependent kinase 5)
- CDKL5 (cyclin dependent kinase like 5)
- COQ4 (coenzyme Q4)
- CUL3 (cullin 3)
- CYFIP2 (cytoplasmic FMR1 interacting protein 2)
- DMXL2 (Dmx like 2)
- DNM2 (dynamin 2)
- DPM2 (dolichyl-phosphate mannosyltransferase subunit 2, regulatory)
- ELFN1 (extracellular leucine rich repeat and fibronectin type III domain containing 1)
- FGF13 (fibroblast growth factor 13)
- GAD1 (glutamate decarboxylase 1)
- GCSH (glycine cleavage system protein H)
- GLS (glutaminase)
- GNAO1 (G protein subunit alpha o1)
- GNB1 (G protein subunit beta 1)
- GRIN1 (glutamate ionotropic receptor NMDA type subunit 1)
- GRM7 (glutamate metabotropic receptor 7)
- IER3IP1 (immediate early response 3 interacting protein 1)
- INPP4A (inositol polyphosphate-4-phosphatase type I A)
- KCNA1 (potassium voltage-gated channel subfamily A member 1)
- KCNC2 (potassium voltage-gated channel subfamily C member 2)
- KCNQ2 (potassium voltage-gated channel subfamily Q member 2)
- LGI1 (leucine rich glioma inactivated 1)
- MDGA2 (MAM domain containing glycosylphosphatidylinositol anchor 2)
- MOGS (mannosyl-oligosaccharide glucosidase)
- MSL2 (MSL complex subunit 2)
- MTOR (mechanistic target of rapamycin kinase)
- NEUROD2 (neuronal differentiation 2)
- NSF (N-ethylmaleimide sensitive factor, vesicle fusing ATPase)
- OPA1 (OPA1 mitochondrial dynamin like GTPase)
- PIGA (phosphatidylinositol glycan anchor biosynthesis class A)
- PIGP (phosphatidylinositol glycan anchor biosynthesis class P)
- PIGQ (phosphatidylinositol glycan anchor biosynthesis class Q)
- PIGS (phosphatidylinositol glycan anchor biosynthesis class S)
- PIK3CA (phosphatidylinositol-4,5-bisphosphate 3-kinase catalytic subunit alpha)
- PLPBP (pyridoxal phosphate binding protein)
- PNKP (polynucleotide kinase 3'-phosphatase)
- PNPO (pyridoxamine 5'-phosphate oxidase)
- PRKAG2 (protein kinase AMP-activated non-catalytic subunit gamma 2)
- RHOBTB2 (Rho related BTB domain containing 2)
- SCN1B (sodium voltage-gated channel beta subunit 1)
- SCN2A (sodium voltage-gated channel alpha subunit 2)
- SIK1 (salt inducible kinase 1)
- SLC25A22 (solute carrier family 25 member 22)
- SLC25A46 (solute carrier family 25 member 46)
- SLC32A1 (solute carrier family 32 member 1)
- STXBP1 (syntaxin binding protein 1)
- SV2A (synaptic vesicle glycoprotein 2A)
- TRIM8 (tripartite motif containing 8)
- UGDH (UDP-glucose 6-dehydrogenase)
- UNC13A (unc-13 homolog A)
- VARS2 (valyl-tRNA synthetase 2, mitochondrial)
- ZNF148 (zinc finger protein 148)

Gene list: HP_EEG_WITH_BURST_SUPPRESSION
EEG with burst suppression. The burst suppression pattern in electroencephalography refers to a characteristic periodic pattern of low voltage (<10 microvolts) suppressed background and a relatively shorter pattern of higher amplitude slow, sharp, and spiking complexes. [https://orcid.org/0000-0002-0736-9199, PMID:22323592]
Exact source: HP:0010851
